SNAI3 (snail family transcriptional repressor 3)
Homo sapiens, ChEA3, Enrichr query co-occurrence library

Content: the 300 genes that most often appear with the factor in gene lists submitted for enrichment analysis

Co-occurring genes (299):
PTP4A3, HOOK2, BHLHE40, EGR1, CDKN1A, AURKB, MRTFA, PKN1, FOS, CORO1A, CBFA2T3, FANCA, NCOA3, CELSR1, DDIT4, ATF3, ATP2A3, CACNA1A, SERPINE1, GADD45B, PXDN, PLPPR3, RASGRP2, HOOK1, GDF15,
IRF8, KLF2, DLEC1, CSTB, VSIG2, BTG2, PDPK1, SMIM29, SLC16A3, GADD45G, TESC, HHAT, CXCR4, KLF4, TINAGL1, ANK1, FAM78A, DDR2, FOSB, JUNB, SOAT2, DUSP5, DUSP2, CXCL10, TBC1D10C,
LRIG1, EGR2, CEBPA, HECA, ID2, GC, ARHGAP45, DUSP12, HSPB1, USP2, SLC7A5, NEURL1, ITGB2, MAFF, MT2A, SERINC2, ITM2C, PSTPIP1, CHAC1, NR4A3, JUN, MLXIPL, ST14, CYBA, FZD9,
IER3, SERPINB8, RAB37, DUSP4, VEGFA, SEMA6B, RCSD1, CA2, HMOX1, MMP25, PLEC, LGALS13, ICAM1, CLU, LFNG, ID3, PLEKHF1, TNFRSF12A, HES6, ADAM8, LSP1, DPYSL2, ASB2, NR4A1, GATA3,
RASD2, SH2D3C, CISH, FADS1, TRAF3, DUSP6, SOCS1, TUBA4A, GFI1, MLF2, ID1, HBEGF, CD74, ADRB2, FCHO1, RIPOR2, GSN, CCND1, HYAL1, NOL3, E2F2, SOCS3, SYTL1, NGFR, FOSL2,
EGR3, DGAT2, IRF7, SPHK1, SGK3, ESPN, MGLL, GADD45A, TOX4, ADAMTSL4, DOK2, SPINT1, TNFAIP3, LGALS3, LPL, ITGB7, MYO1F, IGFBP4, STAT4, SOCS2, IRF5, CCN2, LAMB3, PCDHB16, LOXL2,
CD68, BCL6, PACSIN1, TRIB3, DDIT4L, CXXC1, CAPG, ADM, SGK1, PRKCQ, PREX1, MCF2L, LDHD, PHLDA1, CKB, CD14, RPS6KA1, SLC30A3, HIC1, PDLIM7, MYC, RHBDF2, ARID5A, TENT5C, COTL1,
UNC13D, CYTH4, PIK3CD, ZFP36, FGFR1, CCDC88B, MMP9, LCK, CORO2A, REXO2, LGALS12, TNFAIP2, BCL3, PRNP, PGF, PIEZO1, MELTF, NUP210, CCND2, CTSC, SH3TC1, S100A6, NIBAN1, NDRG1, LONP1,
PRKCSH, DEAF1, CSRNP1, TRIB2, F2R, SHISA2, LGALS1, ISG20, TNFRSF1B, VIM, APOE, SBK1, TXNIP, EMP1, COL1A1, RET, ZYX, KCNH2, RGS16, NR1D1, PRKCB, CCN1, ABCA1, PTGS2, NFATC2,
SEMA4A, LMNA, RAP1GAP2, ABCB1, RBM38, ALOX5, PLAUR, FASN, TUBB6, KIF21B, ITGAL, ACAP1, ADSS1, RARA, G0S2, CSF1, ADAP1, MYO7A, ANXA1, NOTCH1, TPPP3, VDR, CYP1B1, PDLIM1, RELB,
FZR1, TRPM2, CCR7, SLC43A2, GPT2, ISYNA1, CD44, SLC45A3, PDGFB, PDE4A, ETS1, SPOCK2, GPX3, ACTA2, UCP2, NPPC, ATP1B1, MATK, SLCO4A1, FSCN1, GPRC5C, ADA, NKD2, JAG2, CEBPB,
POLR1G, IL10RA, NFIL3, EMILIN2, P2RY6, AHNAK, PIK3R5, MSC, PPM1J, EFHD2, GPAT3, GDPD5, ABCA7, RNF166, RASSF2, LMO2, OASL, RYR1, CDKN1C, EOMES, ITGA3, CNRIP1, BBC3, ABTB2
